# N-acylphosphatidylethanolamine-specific phospholipase D activity

Organism: Aspergillus nidulans FGSC A4
Source: Gene Ontology annotations
Aspect: molecular function
Evidence codes: IBA biological aspect of ancestor; IEA electronic annotation

Catalysis of the reaction: an N-acyl-1,2-diacyl-sn-glycero-3-phosphoethanolamine (NAPE) + H2O = an N-acylethanolamine (NAE) + a 1,2-diacyl-sn-glycero-3-phosphate + H+.

Genes annotated directly (2):
- ANIA_03132 (putative Zn-dependent hydrolase/oxidoreductase family protein): enables, IBA; IEA
- ANIA_10421 (MBL fold metallo-hydrolase): enables, IBA

Identifier: GO:0070290
Synonyms: N-acyl-phosphatidylethanolamine-specific phospholipase D activity; NAPE-specific phospholipase D activity
Parent terms: is a D-type glycerophospholipase activity
